sulfur amino acid biosynthetic process
Homo sapiens, Harmonizome dataset GO Biological Process Annotations 2025

The chemical reactions and pathways resulting in the formation of amino acids containing sulfur, comprising cysteine, methionine and selenocysteine. (Gene Ontology, GO_0000097)

Link: http://amigo.geneontology.org/amigo/term/GO:0000097
Set type: biological process
Association: gene-biological process associations from curated gene annotations
Measurement: association by literature curation

Genes (8):
MTHFR, LOC102724560, GGT1, VSIG2, CDO1, MTR, MTHFD1, MTRR
